Organism: Mus musculus
Source: miEAA, GO Annotations indirect mature

microRNAs (31):
mmu-miR-1306-5p, mmu-miR-149-5p, mmu-miR-181a-5p, mmu-miR-199a-3p, mmu-miR-199b-3p, mmu-miR-26a-5p, mmu-miR-297a-5p, mmu-miR-297b-5p, mmu-miR-297c-5p, mmu-miR-301b-3p, mmu-miR-3100-3p, mmu-miR-335-3p, mmu-miR-340-5p, mmu-miR-377-3p, mmu-miR-448-3p, mmu-miR-466d-5p, mmu-miR-466h-5p, mmu-miR-466i-5p, mmu-miR-466j, mmu-miR-466k, mmu-miR-466l-5p, mmu-miR-466m-5p, mmu-miR-466n-5p, mmu-miR-471-3p, mmu-miR-488-3p,
mmu-miR-542-3p, mmu-miR-669i, mmu-miR-669j, mmu-miR-669m-5p, mmu-miR-7b-5p, mmu-miR-9-5p

microRNA set: cysteine transmembrane transporter activity (GO:0033229)
